Organism: Arabidopsis thaliana
Source: Gene Ontology annotations
Aspect: biological process
Evidence codes: IMP mutant phenotype

Genes annotated directly (1):
- STZ (salt tolerance zinc finger): acts upstream of or within, IMP PMID:15333755

GO term: multicellular organism growth
The increase in size or mass of an entire multicellular organism, as opposed to cell growth.
Identifier: GO:0035264
Parent terms: is a multicellular organismal process; is a developmental growth
